Gene list: PRKCQ
Organism: Homo sapiens
Source: Harmonizome dataset PhosphoSitePlus Substrates of Kinases
Set type: kinase
Association: substrate-kinase associations from low-throughput or high-throughput phosphoproteomics data
Measurement: association by data aggregation
protein kinase C, theta. Protein kinase C (PKC) is a family of serine- and threonine-specific protein kinases that can be activated by calcium and the second messenger diacylglycerol. PKC family members phosphorylate a wide variety of protein targets and are known to be involved in diverse cellular signaling pathways. PKC family members also serve as major receptors for phorbol esters, a class of tumor promoters. Each member of the PKC family has a specific expression profile and is believed to play a distinct role. The protein encoded by this gene is one of the PKC family members. It is a calcium-independent and phospholipid-dependent protein kinase. This kinase is important for T-cell activation. It is required for the activation of the transcription factors NF-kappaB and AP-1, and may link the T cell receptor (TCR) signaling complex to the activation of the transcription factors. [provided by RefSeq, Jul 2008] (NCBI Entrez Gene Database, 5588)
Link: http://www.ncbi.nlm.nih.gov/gene/5588

Genes (30):
PTPN7, RDX, RASGRP3, CD4, BAD, PTPN6, STK39, PPP1R12A, PRKCQ, NR2F6, MSN, CARD11, PDPK1, CBLB, KRAS, H3C1, RAPGEF2, ICAM3, ARHGEF6, RASGRP1, CCDC88A, EZR, HABP4, FOSL1, AICDA,
IRS1, SPN, PIP5K1B, WIPF1, NDRG2
